Set: T-Cell Receptor -> CREBBP Signaling
Species: Homo sapiens
Database: Enrichr library Elsevier Pathway Collection
Set type: genes taking part in a curated pathway
Resource: http://www.transgene.ru/disease-pathways/

Genes (24):
PTPN6, ITPR1, CAMKK2, LAT, CD3D, CAMK4, PLCG1, FCER1G, PTPRC, CAMKK1, FYN, GRAP2, TRB, CD3G, ZAP70, CD247, GRB2, CREBBP, CD3E, PDCD1, CD4, LCK, CTLA4, TRA
